ZNF507 (zinc finger protein 507)
Homo sapiens, ChEA3 tissue library, all tissues

Content: genes co-expressed with the factor in samples of this tissue

Co-expressed genes (300):
BPTF IRS4 KLHL15 NSD1 TICRR SPEN ANKRD30BL HNRNPU HUWE1 NUFIP2 PRKDC SMG1 MDN1 TRRAP RBM15 ZKSCAN8 HEATR1 MKI67 BCOR URB1 BRD2 TASOR2 SFPQ CNOT1 TCP1
NUP153 DIDO1 UBR4 ZNF146 RP6-24A23.6 CDK12 WNK1 SF3B3 DICER1 WASH5P MED13 TRA2B RANBP2 NR2C2 ICE1 URB2 AP1G1 SMC4 NUP205 BIRC6 SRCAP UBA2 PRPF8 ILF3 CPSF2
RIF1 SPATA13 LARP1 CEP350 DDX17 PANK3 GTF3C4 NSRP1 USP45 SCAF8 ANAPC1 TPR RNF169 DDI2 USP24 SERBP1 MACF1 SEC61A2 TIGD1 TNPO1 XPO1 HMGCR EIF3A EP300 ZNF207
SMC1A TAOK1 WAPL SRRM2 DHX9 TCF20 DLGAP5 ZNF8-ERVK3-1 MGA KAT6A SP1 DGKH RBM12 SON MYCBP2 KPNB1 SYNCRIP PRR14L IPO7 TMPO DDX3X ANKRD17 TOMM20 ACACA UBR5
RFWD3 HELZ HNRNPL POLA1 YLPM1 DBF4 DYRK1A MTOR PSIP1 HECTD4 DNAJC10 G3BP1 ARHGAP11A ZBED6 ASCC3 HAPSTR1 RALGAPB CREBBP ARID1A AHCTF1 ETF1 EP400 DDX21 BAZ1B SACS
HCFC1 NCAPD3 WDR26 VPS13A USP7 BCLAF1 KMT2A ZNF24 AFF4 IPO5 EIF4B LRP6 TYRO3P FUBP1 NIPBL ELK4 LRBA MEX3C POLR2J3 RLIM CCNT1 TAF5L ATXN1L RPRD2 GCN1
SETD2 LRPPRC UACA USP34 ZNF609 TTBK2 CHD2 MYSM1 HNRNPUL1 UBXN7 BDP1 FOXC1 PCM1 GEMIN4 SRSF1 PUM1 PPRC1 TRIP12 XPO5 TRAPPC10 DDX39B NUP155 PTAR1 NFAT5 CKAP5
RBM39 TOPBP1 GCFC2 SYNC EPC2 NUP98 PDS5A LMNB1 DDX11 ASXL2 ZNF587 SF3B1 QSER1 BMS1 API5 BTAF1 LIG3 NBPF1 ASPM INCENP PAXBP1 STRN CHD1 GTF3C1 HNRNPA3
RP11-758N13.3 MDC1 GNAQ ZNF441 POGZ KDM3B NSD2 PIKFYVE ZNF711 ATM RBM12B PPP4R3A RBM33 TJP1 ZNF217 SEC63 IREB2 SMAD4 NEMP1 WDFY3 B4GALNT2 ORC1 RFX7 EXO1 WAC
SENP8 PIK3C2A MED13L MIER3 PBRM1 CHD6 WDR36 ZBTB21 HASPIN XPOT UGGT1 CHML TET3 MCM8 CD2AP AGO2 RPL7L1 ZC3H11A KIF5B BAZ2A HNRNPA2B1 PTPN11 KIAA1328 CREBZF DDX6
DDX42 ALMS1 SRSF10 U2SURP NCAPG2 FXR1 RPAP2 HECTD1 POLE KDM5C VPS13D TNRC6A MED14 MBTD1 HTT PPP1CC SLK SMARCC1 BLOC1S6 BLMH SIN3A ATAD2 PURB RRP1B CLTC
ADAMTS1 NF1 DIS3 MIB1 RP5-862P8.2 ZMYM2 ERCC6 ZNF551 UBN2 SMG1P1 TCOF1 PARP1 SLC38A1 DPP10 SP3 NUP58 OGT FAM241A TNKS2 FEM1B PCNT KHDC4 POM121 DMXL1 MCM3AP
